Organism: Gallus gallus
Source: Gene Ontology annotations
Aspect: molecular function
Evidence codes: IEA electronic annotation

Genes annotated directly (1):
- TRPV4 (transient receptor potential cation channel subfamily V member 4): enables, IEA

Further genes annotated to more specific terms (3):
PKD2L1, TMEM63B, TMEM63C

GO term: osmosensor activity
Sensing extracellular osmolarity to initiate a change in cell activity, and spanning the membrane of the cell.
Identifier: GO:0005034
Parent terms: is a transmembrane signaling receptor activity; is a molecular sensor activity
Child terms with annotated genes: osmolarity-sensing monoatomic cation channel activity (3)
